Congenital multicore myopathy with external ophthalmoplegia
Homo sapiens, Orphanet rare diseases and associated genes

Identifier: ORPHA:98905
Parent terms: is a Neurological muscular channelopathy due to a genetic ryanodine receptor defect; is a Multiminicore myopathy

Associated genes (1):
- RYR1 (ryanodine receptor 1): disease-causing germline mutation(s), PMID:20301467 PMID:12719381 PMID:16380615
